Organism: Macaca mulatta
Source: Gene Ontology annotations
Aspect: molecular function
Evidence codes: IBA biological aspect of ancestor; IEA electronic annotation

Genes annotated directly (1):
- PNPO: enables, IEA; IBA

GO term: pyridoxamine phosphate oxidase activity
Catalysis of the reaction: pyridoxamine 5'-phosphate + H2O + O2 = pyridoxal 5'-phosphate + NH4+ + H2O2. This activity can also oxidize pyridoxine 5'-phosphate to pyridoxal 5'-phosphate + H2O2.
Identifier: GO:0004733
Parent terms: is a oxidoreductase activity, acting on the CH-NH2 group of donors, oxygen as acceptor
